GO term: regulation of DNA-templated transcription
Species: Schizosaccharomyces pombe
Database: Gene Ontology annotations
Description: Any process that modulates the frequency, rate or extent of cellular DNA-templated transcription.
Identifier: GO:0006355
Synonyms: regulation of cellular transcription, DNA-dependent; regulation of transcription, DNA-dependent; regulation of transcription, DNA-templated
Parent terms: is a regulation of gene expression; is a regulation of RNA biosynthetic process
Regulates: regulates DNA-templated transcription
Child terms with annotated genes: regulation of transcription by RNA polymerase I (9); regulation of transcription by RNA polymerase II (264); regulation of transcription by RNA polymerase III (4); regulation of DNA-templated transcription elongation (17); negative regulation of DNA-templated transcription (72); positive regulation of DNA-templated transcription (170); regulation of transcription by glucose (1); regulation of antisense RNA transcription (1); regulation of DNA-templated transcription initiation (24)
Aspect: biological process
Evidence codes: IBA biological aspect of ancestor; IEA electronic annotation; NAS non-traceable author statement

Genes annotated directly (18):
- act1 (actin): involved in, NAS PMID:19915592
- alp5 (chromatin-remodeling complex subunit Arp4): involved in, NAS PMID:19915592
- arp6 (Swr1 actin-like protein Arp6): involved in, NAS PMID:19915592
- bdf1 (Swr1 complex bromodomain subunit Bdf1): involved in, NAS PMID:19915592; IBA
- fhl1 (DNA-binding forkhead transcription factor for ribosomal proteins Fhl1): involved in, IEA; IBA
- msc1 (Swr1 complex histone demethylase subunit Msc1): involved in, NAS PMID:19915592
- rvb1 (chaperone, AAA family ATPase Rvb1): involved in, NAS PMID:19915592
- rvb2 (chaperone, AAA family ATPase Rvb2): involved in, NAS PMID:19915592
- set2 (histone lysine H3-K36 methyltransferase Set2): involved in, IEA; IBA
- swc2 (Swr1 complex histone chaperone module subunit Swc2): involved in, NAS PMID:19915592
- swc3 (Swr1 complex histone chaperone module subunit Swc3): involved in, NAS PMID:19915592
- swc4 (Swr1 complex/NuA4 histone acetyltransferase complex subunit Swc4): involved in, NAS PMID:19915592
- swc5 (Swr1 complex subunit Swc5): involved in, NAS PMID:19915592
- swr1 (Swr1 complex histone chaperone module subunit, SNF2 family ATP-dependent chromatin remodeller Swr1): involved in, NAS PMID:19915592
- toe1 (protein toe1): involved in, IEA; IBA
- tra2 (phosphatidylinositol kinase-like protein Tra2): involved in, NAS PMID:19915592
- vps71 (Swr1 complex histone chaperone module subunit Vps71): involved in, NAS PMID:19915592
- yaf9 (NuA4 and Swr1 complex YEATS family subunit Yaf9): involved in, NAS PMID:19915592; IEA

Genes annotated directly: involved in, IBA (14):
arp5 arp8 jmj2 lid2 png1 png2 prw1 reb1 rmt1 rmt3 set3 skb1 tra1 utp4

Genes annotated directly: involved in, IEA (82):
- pol5 (DNA-directed DNA polymerase Pol5)
- SPOM_SPBC56F2.05C (transcription factor)
- toe3 (transcription factor)
- fil1 (zf-GATA type transcription factor)
- cbf12 (DNA-binding transcription factor, CBF1/Su(H)/LAG-1 family Cbf12)
- fep1 (Fe-sensing transcription factor Fep1)
- pst1 (Clr6 I prime and Rpd3L histone deacetylase complex subunit Pst1)
- spt4 (DSIF transcription elongation factor complex subunit Spt4)
- tfb4 (transcription factor TFIIH complex subunit Tfb4)
- tpr1 (RNA polymerase II-associated Paf1 complex subunit Tpr1)
- sre1 (transcription factor Sre1)
- med15 (mediator complex subunit Med15)
- zip1 (DNA-binding transcription factor Zip1)
- SPOM_SPBC1773.12 (transcription factor)
- ntu2 (membrane-tethered transcription factor)
- pst2 (Clr6 histone deacetylase complex subunit Pst2)
- mst1 (histone acetyltransferase, KAT5 family Mst1)
- SPOM_SPCC965.10 (transcription factor)
- SPOM_SPAC2H10.01 (transcription factor)
- atf1 (Atf-CREB family transcription factor Atf1)
- SPOM_SPCC320.03 (transcription factor)
- cha4 (transcription factor Cha4)
- SPOM_SPAC1327.01C (transcription factor)
- php3 (CCAAT-binding factor complex subunit Php3)
- hsf1 (DNA-binding transcription factor Hsf1)
- pcr1 (DNA-binding transcription factor Pcr1)
- med31 (mediator complex subunit Med31)
- thi1 (DNA-binding transcription factor Thi1)
- prt1 (transcription factor)
- not3 (CCR4-Not complex subunit Not3/5)
- toe4 (transcription factor)
- eaf7 (NuA4 histone acetyltransferase complex subunit Eaf7)
- pst3 (SIN3 family co-repressor, Clr6 and Rpd3L histone deacetylase complex subunit Pst3)
- php4 (CCAAT-binding factor complex repressor Php4)
- moc3 (DNA-binding transcription factor Moc3)
- sub1 (transcription coactivator PC4)
- atf21 (Atf-CREB family transcription factor Atf21)
- cuf1 (Cu-sensing transcription factor Cuf1)
- snf22 (SWI/SNF ATP-dependent chromatin remodeler Snf22)
- ams2 (GATA-type transcription factor Ams2)
- rsc9 (RSC complex subunit Rsc9)
- SPOM_SPAC25B8.11 (transcription factor)
- fft1 (histone chaperone/ATP-dependent chromatin remodeller Fft1)
- SPOM_SPCC417.09C (transcription factor)
- SPOM_SPAC1F7.11C (transcription factor)
- php2 (CCAAT-binding factor complex subunit Php2)
- slm9 (histone H3.3-H4 chaperone, HIR complex WD repeat subunit Hip2)
- cuf2 (Cu metalloregulatory transcription factor Cuf2)
- cbf11 (DNA-binding transcription factor, CBF1/Su(H)/LAG-1 family Cbf11)
- sep1 (DNA-binding forkhead transcription factor Sep1)
- sak1 (DNA-binding transcription factor Sak1)
- SPOM_SPAC3C7.04 (transcription factor)
- SPOM_SPBC1348.12 (DNA-binding transcription factor)
- hip1 (histone chaperone Hip1)
- sfh1 (RSC complex subunit Sfh1)
- toe2 (protein toe2)
- tfg3 (TFIID, TFIIF, Ino80, SWI/SNF, and NuA4 complex YEATS family subunit Tfg3)
- prr1 (stress-responsive DNA-binding transcription factor Prr1)
- atf31 (DNA-binding transcription factor Atf31)
- mug151 (transcriptional regulator HCNGP-like protein)
- fkh2 (DNA-binding forkhead transcription factor Fkh2)
- mei4 (DNA-binding forkhead transcription factor, meiotic Mei4)
- mca1 (transcription factor)
- SPOM_SPBC16G5.17 (transcription factor)
- SPOM_SPCC757.04 (transcription factor)
- SPOM_SPBC1773.16C (transcription factor)
- mst2 (histone acetyltransferase Mst2)
- pap1 (DNA-binding transcription factor, oxidative stress-responsive Pap1/Caf3)
- fft3 (protein Fft3)
- gsf1 (protein gsf1)
- SPOM_SPCC777.02 (transcription factor)
- thi5 (DNA-binding transcription factor Thi5)
- fft2 (protein Fft2)
- scr1 (DNA-binding transcription repressor, glucose sensing, Scr1)
- SPOM_SPAC11D3.11C (Zn(II)2Cys6 transcription factor domain-containing protein)
- gaf1 (DNA-binding transcription factor, nutrient sensing, zf-GATA-type Gaf1)
- grt1 (transcription factor Grt1)
- not2 (CCR4-Not complex subunit Not2)
- pho7 (transcription factor Pho1)
- alp13 (Clr6 histone deacetylase complex, chromodomain subunit Alp13/Eaf3)
- SPOM_SPAC3H8.08C (transcription factor)
- ntu1 (regulatory protein ntu1)

Complexes and other annotated entities (1):
- Swr1 chromatin remodelling complex: involved in, NAS PMID:19915592

Further genes annotated to more specific terms (198):
ace2, ada2, adn2, adn3, arp42, arp9, bdp1, bye1, caf1, cbs2, ccr4, cdc10, cdc73, cdk11, cdk9, chk1, cka1, ckb1, ckb2, clr6, cmk1, cph1, cph2, csk1, cti6,
cyr1, dal81, deb1, dep1, dis2, epl1, esc1, fcp1, fra1, fra2, gad8, gcn5, git11, git5, gpa2, grx4, gti1, hfi1, hhp2, hif2, hip3, hos2, hsr1, hst4, ifh1,
klf1, kti12, laf1, laf2, lcp1, ldb1, lkh1, loz1, lsc1, lsd2, lsg1, lsk1, maf1, map1, mat1-Mc, mat1-Mi, mat3-Mc, mbf1, mbx1, mbx2, mcs2, mcs6, med1, med10, med11,
med13, med14, med18, med20, med6, med7, med8, med9, mga2, mks1, mot2, mtf1, nan1, ncb2, ngg1, not1, nrd1, nrm1, nro1, nto1, oxs1, pat1, pch1, pdp1, phf2,
php5, phx1, pin1, pka1, plo1, pmc3, pmc4, pmk1, prf1, prh1, prp40, prz1, psr1, pwp1, rcd1, rct1, rep1, rep2, res1, res2, rox3, rpt4, rrp8, rsc58, rst2,
rsv1, rsv2, rtr1, rxt2, rxt3, scp1, sds3, sfp1, sgf11, sgf29, sgf73, sir2, snf21, snf30, snf5, snf59, snt1, sol1, spf1, SPOM_SPAC11D3.17, SPOM_SPAC26H5.09C, SPOM_SPAC29B12.11C, SPOM_SPAC3F10.12C, SPOM_SPBC115.03, SPOM_SPBC16E9.15,
SPOM_SPBC215.06C, SPOM_SPBC530.11C, SPOM_SPCC18.03, spt20, spt3, spt5, spt7, spt8, srb10, srb11, srb4, srb6, srb7, srb8, sre2, ssn6, ssp2, ssr1, ssr2, ssr3, ssr4, ssu72, stb3, ste11, sty1,
sus1, swd3, taf10, taf12, taf5, taf6, taf9, teb1, tfg1, tor1, tor2, tos4, tpx1, tup11, tup12, txl1, ubp8, ubr11, utp10, utp15, whi5, yox1, zas1
